Set: Miller-Dieker syndrome ORPHA:531
Species: Homo sapiens
Database: Enrichr library Orphanet Augmented 2021
Set type: genes associated with a disease
Resource: http://www.orphadata.org/

Genes (103):
- ABL1 (ABL proto-oncogene 1, non-receptor tyrosine kinase)
- AHCYL1 (adenosylhomocysteinase like 1)
- ANK2 (ankyrin 2)
- AP2B1 (adaptor related protein complex 2 subunit beta 1)
- ARHGAP21 (Rho GTPase activating protein 21)
- ARHGAP23 (Rho GTPase activating protein 23)
- ARHGAP35 (Rho GTPase activating protein 35)
- ARHGEF17 (Rho guanine nucleotide exchange factor 17)
- ARHGEF25 (Rho guanine nucleotide exchange factor 25)
- ATN1 (atrophin 1)
- ATP2A2 (ATPase sarcoplasmic/endoplasmic reticulum Ca2+ transporting 2)
- B4GALT2 (beta-1,4-galactosyltransferase 2)
- BACE1 (beta-secretase 1)
- BPNT2 (3'(2'), 5'-bisphosphate nucleotidase 2)
- CACNA2D1 (calcium voltage-gated channel auxiliary subunit alpha2delta 1)
- CAMSAP2 (calmodulin regulated spectrin associated protein family member 2)
- CASKIN2 (CASK interacting protein 2)
- CLIP3 (CAP-Gly domain containing linker protein 3)
- CLSTN1 (calsyntenin 1)
- COL6A1 (collagen type VI alpha 1 chain)
- CRMP1 (collapsin response mediator protein 1)
- CTIF (cap binding complex dependent translation initiation factor)
- DCTN1 (dynactin subunit 1)
- DDR2 (discoidin domain receptor tyrosine kinase 2)
- DPYSL3 (dihydropyrimidinase like 3)
- DYNC1H1 (dynein cytoplasmic 1 heavy chain 1)
- DYNC1I2 (dynein cytoplasmic 1 intermediate chain 2)
- DYNC1LI2 (dynein cytoplasmic 1 light intermediate chain 2)
- DYNLL2 (dynein light chain LC8-type 2)
- EFNB2 (ephrin B2)
- FAM168B (family with sequence similarity 168 member B)
- FAM219A (family with sequence similarity 219 member A)
- FBXL7 (F-box and leucine rich repeat protein 7)
- FERMT2 (FERM domain containing kindlin 2)
- FHOD3 (formin homology 2 domain containing 3)
- FJX1 (four-jointed box kinase 1)
- GLIS2 (GLIS family zinc finger 2)
- GNA11 (G protein subunit alpha 11)
- GNB1 (G protein subunit beta 1)
- GPC1 (glypican 1)
- GPR107 (G protein-coupled receptor 107)
- GPR161 (G protein-coupled receptor 161)
- HDLBP (high density lipoprotein binding protein)
- HIC1 (HIC ZBTB transcriptional repressor 1)
- HNRNPUL2 (heterogeneous nuclear ribonucleoprotein U like 2)
- IL17D (interleukin 17D)
- KHSRP (KH-type splicing regulatory protein)
- LARP1 (La ribonucleoprotein 1, translational regulator)
- LARP6 (La ribonucleoprotein 6, translational regulator)
- LHFPL6 (LHFPL tetraspan subfamily member 6)
- MAP1B (microtubule associated protein 1B)
- MAP4 (microtubule associated protein 4)
- MAP6 (microtubule associated protein 6)
- MEGF8 (multiple EGF like domains 8)
- MLLT1 (MLLT1 super elongation complex subunit)
- MORF4L1 (mortality factor 4 like 1)
- MPRIP (myosin phosphatase Rho interacting protein)
- MRFAP1 (Morf4 family associated protein 1)
- MTSS2 (MTSS I-BAR domain containing 2)
- NACAD (NAC alpha domain containing)
- NCS1 (neuronal calcium sensor 1)
- NFE2L1 (NFE2 like bZIP transcription factor 1)
- NLGN2 (neuroligin 2)
- NR2F1 (nuclear receptor subfamily 2 group F member 1)
- NRSN2 (neurensin 2)
- NUCKS1 (nuclear casein kinase and cyclin dependent kinase substrate 1)
- PAFAH1B1 (platelet activating factor acetylhydrolase 1b regulatory subunit 1)
- PCDHGB7 (protocadherin gamma subfamily B, 7)
- PCDHGC3 (protocadherin gamma subfamily C, 3)
- PCGF2 (polycomb group ring finger 2)
- PEA15 (proliferation and apoptosis adaptor protein 15)
- PFN2 (profilin 2)
- PIP4K2B (phosphatidylinositol-5-phosphate 4-kinase type 2 beta)
- PITPNA (phosphatidylinositol transfer protein alpha)
- PLXNA1 (plexin A1)
- PPP2CB (protein phosphatase 2 catalytic subunit beta)
- PRRC2B (proline rich coiled-coil 2B)
- PTMS (parathymosin)
- RBFOX2 (RNA binding fox-1 homolog 2)
- RGMB (repulsive guidance molecule BMP co-receptor b)
- RTN4 (reticulon 4)
- SEPTIN11 (septin 11)
- SEPTIN2 (septin 2)
- SEPTIN8 (septin 8)
- SGCB (sarcoglycan beta)
- SLC25A23 (solute carrier family 25 member 23)
- SMG6 (SMG6 nonsense mediated mRNA decay factor)
- SPIN1 (spindlin 1)
- SPIRE1 (spire type actin nucleation factor 1)
- SPOCK1 (SPARC (osteonectin), cwcv and kazal like domains proteoglycan 1)
- TCAF1 (TRPM8 channel associated factor 1)
- TCEAL7 (transcription elongation factor A like 7)
- TMEM47 (transmembrane protein 47)
- TNPO2 (transportin 2)
- UCHL1 (ubiquitin C-terminal hydrolase L1)
- USP22 (ubiquitin specific peptidase 22)
- WIZ (WIZ zinc finger)
- YWHAE (tyrosine 3-monooxygenase/tryptophan 5-monooxygenase activation protein epsilon)
- YWHAG (tyrosine 3-monooxygenase/tryptophan 5-monooxygenase activation protein gamma)
- YWHAQ (tyrosine 3-monooxygenase/tryptophan 5-monooxygenase activation protein theta)
- ZC3H7B (zinc finger CCCH-type containing 7B)
- ZFTA (zinc finger translocation associated)
- ZNF664 (zinc finger protein 664)
